Organism: Mus musculus
Source: DIANA-TarBase v9

Targets supported by HITS-CLIP (28):
- Sp1 (trans-acting transcription factor 1)
- Tmem59 (transmembrane protein 59)
- Ocrl (OCRL, inositol polyphosphate-5-phosphatase)
- Dgkd (diacylglycerol kinase, delta)
- Chd7 (chromodomain helicase DNA binding protein 7)
- Krt14 (keratin 14)
- Pola1 (polymerase (DNA directed), alpha 1)
- Edem1 (ER degradation enhancer, mannosidase alpha-like 1)
- Zfp644 (zinc finger protein 644)
- Tnpo1 (transportin 1)
- Pnisr (PNN interacting serine/arginine-rich)
- Smg1 (SMG1 nonsense mediated mRNA decay associated PI3K related kinase)
- Arl6ip5 (ADP-ribosylation factor-like 6 interacting protein 5)
- Dhcr24 (24-dehydrocholesterol reductase)
- Spen (spen family transcription repressor)
- Nav2 (neuron navigator 2)
- Kat14 (lysine acetyltransferase 14)
- Fbxw2 (F-box and WD-40 domain protein 2)
- Map3k1 (mitogen-activated protein kinase kinase kinase 1)
- Dsg3 (desmoglein 3)
- Otud4 (OTU domain containing 4)
- Tnrc6a (trinucleotide repeat containing 6a)
- Acp2 (acid phosphatase 2, lysosomal)
- Jazf1 (JAZF zinc finger 1)
- St14 (suppression of tumorigenicity 14 (colon carcinoma))
- Zbtb41 (zinc finger and BTB domain containing 41)
- Tnrc6b (trinucleotide repeat containing 6b)
- Map2k3 (mitogen-activated protein kinase kinase 3)

microRNA: mmu-miR-3071-5p
